GO term: regulation of isotype switching
Species: Rattus norvegicus
Database: Gene Ontology annotations
Description: Any process that modulates the frequency, rate or extent of isotype switching.
Identifier: GO:0045191
Synonyms: regulation of class switch recombination; regulation of class switching; regulation of isotype switch recombination
Parent terms: is a regulation of DNA recombination; is a regulation of immunoglobulin production; is a regulation of immunoglobulin mediated immune response; is a regulation of B cell activation
Regulates: regulates isotype switching
Child terms with annotated genes: negative regulation of isotype switching (4); positive regulation of isotype switching (31); regulation of isotype switching to IgE isotypes (7); regulation of isotype switching to IgA isotypes (6); regulation of isotype switching to IgG isotypes (17)
Aspect: biological process
Evidence codes: IEA electronic annotation; ISO sequence orthology

Genes annotated directly (4):
- Aplf (aprataxin and PNKP like factor): acts upstream of or within, ISO
- Mir181b1 (microRNA 181b-1): acts upstream of or within, ISO
- Mir181b2 (microRNA 181b-2): acts upstream of or within, ISO
- Supt6h (SPT6 homolog, histone chaperone and transcription elongation factor): involved in, IEA; ISO

Further genes annotated to more specific terms (37):
- Il4 (interleukin 4)
- Pagr1 (Paxip1-associated glutamate-rich protein 1)
- Il27ra (interleukin 27 receptor subunit alpha)
- Stat6 (signal transducer and activator of transcription 6)
- Shld3 (shieldin complex subunit 3)
- Tp53bp1 (tumor protein p53 binding protein 1)
- Rif1 (replication timing regulatory factor 1)
- Pms2 (PMS1 homolog 2, mismatch repair system component)
- Kmt5c (lysine methyltransferase 5C)
- Parp3 (poly (ADP-ribose) polymerase family, member 3)
- Ifng (interferon gamma)
- Mlh1 (mutL homolog 1)
- Tgfb1 (transforming growth factor, beta 1)
- Hmces (5-hydroxymethylcytosine binding, ES cell specific)
- Exosc3 (exosome component 3)
- Bcl6 (BCL6, transcription repressor)
- Foxp3 (forkhead box P3)
- Tbx21 (T-box transcription factor 21)
- Slc15a4 (solute carrier family 15 member 4)
- Kmt5b (lysine methyltransferase 5B)
- Msh2 (mutS homolog 2)
- Il2 (interleukin 2)
- Mad2l2 (mitotic arrest deficient 2 like 2)
- Nsd2 (nuclear receptor binding SET domain protein 2)
- Tnfsf4 (TNF superfamily member 4)
- Ptprc (protein tyrosine phosphatase, receptor type, C)
- Cd28 (Cd28 molecule)
- Exosc6 (exosome component 6)
- Ndfip1 (Nedd4 family interacting protein 1)
- Shld1 (shieldin complex subunit 1)
- Clcf1 (cardiotrophin-like cytokine factor 1)
- Tfrc (transferrin receptor)
- Shld2 (shieldin complex subunit 2)
- Paxip1 (PAX interacting protein 1)
- Atad5 (ATPase family, AAA domain containing 5)
- Tnfsf13 (TNF superfamily member 13)
- Cd40 (CD40 molecule)
